# PMC5668942-supp Gr.216721.116 Supplemental Data S2.xlsx-Skeletal Muscle IR-TE-MYBPC1 INSR

Organism: Homo sapiens
Source: Enrichr library Rummagene kinases
Set type: gene sets mined from supplementary tables of open-access papers
Resource: https://rummagene.com/

Genes (1154):
RBM17, RXRG, NSD3, RXRA, GAK, GFER, LRRC14, DIAPH1, PKIA, RESF1, HSBP1L1, ADNP, CREBZF, PPP1R16A, CTTN, XIRP2, ATF5, SLC1A4, ANKRD10, SRA1, HMCES, DPP7, TTLL11, IGFBP3, ITGA1,
TBX2, HSPA14, PLCD4, RAPSN, KCNC4, PTAR1, CHD9, TRADD, CNIH1, PTS, U2SURP, RMP64, ABCB8, ATP5F1E, MBOAT2, STOML1, ZFAND3, DDX42, FADS3, PFKFB2, DKC1, EIF2S1, ACACA, S100A13, ACAP3,
METTL13, GALT, SYNPO2, TRDN, PAXBP1, WWP2, LIPE, IKBKB, EIF2B4, DNASE1L1, BCS1L, TMOD1, KLHL36, DCAF5, MGST2, SERP1, MSH6, KIAA1217, UROS, PNPLA7, ATOH8, PYM1, DNAJC12, MBNL1, DES,
SEPTIN11, BEST3, ASB10, FAAP100, MON1A, SFSWAP, PXMP2, TIAL1, DHX37, MAF, LUC7L, NRAP, DAPK3, SCN5A, RNF149, WDTC1, TMEM259, EPC2, L3MBTL2, BSCL2, DYRK1A, CHI3L1, CSF1R, TBC1D14, CYSTM1,
CISD3, MED14, WDR13, DNAJB11, NAA11, GBP2, ARHGEF1, PIK3R3, ANXA5, PODXL, RBM25, RABGGTB, ANKHD1, MAX, AHSA1, PHLDB2, TEF, TMEM237, UCP3, MAP7D1, ASPH, SLC7A2, MDK, FOXO4, PALLD,
INTS11, RPTOR, ENY2, THAP4, LDB2, RBM14, JADE2, CLIP4, KIAA0408, DDAH1, HERC3, TRIB2, ATP2C1, TTN, ESRRG, PHC2, COQ10A, CASC3, APPBP2, LPCAT4, ARHGAP6, PFKFB3, DBP, FHIP1B, TLE4,
SEMA4D, TRIM7, FN3K, USP2, HLA-DMA, MYH14, MYOT, SMARCC2, BRD4, CTNNB1, MYO19, UACA, PITPNA, KICS2, CLASP2, ARFRP1, TNRC6A, FASTKD4, ZMAT2, BUB3, WDR33, NR4A2, THBS1, GPR146, SLC44A1,
GSE1, CYTH1, TNS1, LSMEM1, PIK3R1, TIMP1, DYRK2, TSPAN7, MAP2K6, MTCH1, NUP205, HOXB2, HELQ, MARCHF5, GET1, ZNF385B, HDAC7, SIL1, SERPINB6, PLAAT3, OSBPL6, IP6K2, CAPG, ZNF800, IDH3B,
ADSL, CCDC47, RCAN2, MMAA, USP25, MARK4, POLR3E, GSTT1, CMYA5, CCDC126, SEMA6C, SH3KBP1, MRPL33, SLC37A4, ARPP21, LANCL1, CD81, TXNL4A, CAPN3, THYN1, SPATA2, CBLL1, COL1A1, PCOLCE2, HJV,
FAM219B, RIDA, ZNF496, NXF1, HOXC9, TRIM55, GMPR2, MAPRE3, ABCC1, CNOT12, MAPRE2, PYROXD2, MESP1, TMEM123, ZHX3, PLXDC2, SCAF4, SLC25A39, ACOT8, BAZ2A, FBXO3, NEDD4L, DCTPP1, NDUFC1, ITCH,
GYPC, NDRG1, PRPF31, ARPC4, KIF13A, E2F4, ACTN2, EXOC7, THAP7, ACYP1, SNED1, HDLBP, SRCAP, CPB1, SPRY1, AMOTL1, NAA25, SDHB, OXLD1, RGS3, TXNDC5, SQOR, F8, MTMR14, PITRM1,
KLHL18, GAS6, AVIL, LRRFIP2, ZC3H18, AGBL5, SNX13, RELT, SGCA, SPNS2, PYHIN1, GTF3C1, CYLD, SLC25A18, KTN1, ZCCHC2, AP2A1, SCN1B, DCUN1D4, UBFD1, FGF13, TBC1D4, PSMB4, PPFIA4, NSMAF,
RUSC1, ZDHHC16, ARFGAP2, CCDC93, YIPF1, GDI1, PFKP, ABCB6, UQCC5, PRRX1, COL6A1, TRIM41, RNASEH2C, MMGT1, FLRT2, CACNB1, PDE4B, NPDC1, BCKDK, ZZZ3, SLAIN2, FBXW5, UBE2D1, DMPK, PNISR,
HPS4, PHYKPL, P4HTM, UBXN1, FTSJ3, ENG, NFATC1, SLC52A2, GATM, DPH2, BCAR3, SPTBN1, ANKRD39, BSDC1, CAMK2D, CRTC1, PLEC, PSMB8, THOC1, APEX1, LEMD2, TMBIM6, SLC7A8, EPC1, SLCO4A1,
PTP4A3, MITD1, CYFIP2, CD36, CPT1B, GBP3, ZNF580, ACSS2, OGA, SIRT7, ECI2, TSFM, ZEB2, CPA1, TNRC6B, EFR3A, SPARC, DEK, RASSF5, RBM24, CSTF3, ACADM, WDR81, PPFIBP2, SCHIP1,
PITX2, LUC7L3, SPARCL1, MRC2, CGGBP1, THUMPD2, IRF2BP2, MAF1, PTPA, RILPL1, CAPN7, STIMATE, CRTAP, PCOLCE, MID1IP1, LAS1L, ZBTB47, ELOA, COX7A1, TSC22D1, SLC61A1, SH3BGRL3, DELE1, GBP1, PCGF5,
OXSM, COPG1, ATRN, UCK2, N4BP2L1, CAMK2A, LYPLAL1, PEX11B, CDC42SE1, DVL3, BNIP2, ATP6V1C1, SLC7A6, TTLL5, IL17D, FHIP2B, MYOM3, CCM2, CAV1, LRRK2, AUP1, EIF2B5, NDUFV1, MTFR1, TNNT2,
KMT5B, ALAD, VPS13C, DHX15, HYCC1, VPS13A, RAB2A, MUSTN1, SPTAN1, LSP1, ZNF385A, LIN7B, GRTP1, PCED1A, GUK1, MCMBP, RAB11FIP3, DERL1, ABHD3, NIT2, MYSM1, SAT2, JOSD2, DYNC1LI2, B3GNT5,
RHOBTB2, EPB41L5, GSN, MYOF, NEURL1, ACIN1, TP53BP1, EEPD1, TRIM54, TSPYL2, CARS2, NPTN, SMARCA4, CLK4, METTL9, PRMT2, IPO13, CLINT1, FEZ2, MEF2D, MDH2, TRNAU1AP, PPP1R18, SEC16A, CYP2J2,
ZNF775, PCID2, ZNRF1, MTMR3, COA6, MTURN, RNMT, KPNA1, FMC1, ARID4B, VPS26B, RELA, YBEY, STK40, TACC2, BRD1, EVI5L, IGFBP7, TFIP11, DDX39A, CCNK, SCPEP1, CNNM3, SIKE1, METTL26,
ITIH4, MRPS34, CALM3, TSC22D3, TMCC1, APBB2, RFNG, SLC25A28, BID, GPAA1, FPGS, CLK1, ARHGEF11, HNRNPM, GOSR2, MAPT, MAP3K7, TMEM131, CAPNS1, TARBP2, PATZ1, RBCK1, CUTA, PSMB10, SLC19A2,
ZFAT, STX4, CEP89, ATOSA, NCOA1, DIXDC1, BIN1, FAM120B, LAMB1, CFD, HSPG2, SLC38A2, SARAF, SESTD1, ZNRD2, ILRUN, PDK2, SREBF1, SELENBP1, ZC3H13, PINK1, PXN, PIGO, PCNX1, MAFK,
MAP4K3, ACADVL, MIB2, MXD4, XIRP1, ABLIM2, HYI, NSD1, DDX5, UBL7, MBD5, BRAP, SLC41A1, UROD, CREB5, CDC42BPA, DYSF, DDRGK1, EMC10, MIDN, ZFTRAF1, LSM6, SMAD4, NOL3, ITGB1BP2,
SLC15A4, SLC39A3, TPR, AXIN1, PRKAG2, MAPK12, BBC3, OS9, CAPN2, KAT8, UBR3, USP31, FMC1-LUC7L2, DHRS7C, DNAJC4, IFRD1, TMEM88, TAF6L, SNRNP40, CPSF6, ATP11B, ANK1, PRSS23, USP21, HEBP2,
MTR, CALML4, GLS, PSMF1, HUWE1, MAP3K2, NOTCH4, TFCP2, MIEN1, FERMT2, KRR1, ZBTB1, CLYBL, TSTD1, ZNF623, NAA30, UCKL1, MAPKAP1, DBN1, ERN1, ACHE, LSM1, SPTB, PLPP1, C8G,
FAM222B, CHMP2A, FEZ1, PMEPA1, URI1, FHOD1, UBTF, MAN1B1, ZNF263, ATP2B4, LGI4, CLDND1, ACAD8, PDE5A, ZNF213, NCAM1, ATP5F1EP2, WDR6, FUZ, CD47, SMTNL2, SETD6, COQ9, TJP2, SLCO3A1,
YTHDC1, GYS1, CD59, TCF3, PRKAR1A, CREM, PPP1R14A, GANC, PPP6R2, ACAD9, HPN, NRDC, TP53I11, SPG11, COL3A1, NUP214, FECH, EPS15L1, MUS81, ANAPC2, TRO, POMC, FLNB, GCFC2, MPZL2,
VCL, UBE2I, MNDA, MAP3K5, TEAD3, RBFOX2, SH3GLB2, POR, KCNMA1, JPT1, VAPB, ANKHD1-EIF4EBP3, NDRG2, METTL25B, IQCJ-SCHIP1, SLC35A2, ITFG1, PCBP4, MBTPS1, CBLB, IQSEC2, TNNT3, REXO2, ANKRD2, PPIL2,
CHD7, COL18A1, MPDZ, HCFC1R1, CHKA, CACNA1S, MAMSTR, ZNF76, PI4KB, MRAS, SH3GLB1, TMUB1, TMEM165, SIPA1L3, ART3, UGP2, DYNC1H1, TACC1, ILF3, DTX3, PHKB, BCL6, EPG5, RGMA, MARCHF6,
MXI1, RER1, SPRTN, CAPN1, NELFE, NSFL1C, R3HDM1, MRPL34, RAB30, CCDC50, RARA, IL1R1, KCNAB2, CAVIN3, TMEM201, KLF13, SYNE1, BRD10, BAG6, CACNA2D3, CDC37L1, LTBP2, EEF1A2, SEPTIN9, HDAC4,
TRAPPC2L, MLF1, ADGRD1, ULK2, ABLIM3, YARS1, HECTD4, SLC20A2, TMEM8B, PFN2, JTB, MAPK3, NEDD9, ACSL1, MKNK2, USP11, INPP4B, MAGED2, PIGT, EPAS1, TMTC1, PDE2A, CAMKMT, SORBS1, MAP1S,
RPRD2, AGPAT3, POGK, SATB1, TEAD4, OGT, EARS2, MPZ, SCRN2, UBE3B, MFSD12, TOB1, ACSF2, IL24, KANSL1L, GTF3C5, B4GALNT1, UBALD2, S100A16, FAM3A, PIH1D1, ST6GALNAC6, RBFOX1, ANGPTL2, GAA,
HSD17B8, SNU13, MTA3, PPP2R3A, GPT, ATG4B, ARID1A, BABAM2, GTF3A, TSPAN8, ULK1, CDK5RAP2, DHPS, CBLL2, CELF1, TOLLIP, ANO6, PICK1, AKAP12, CALD1, CCND3, ZNF579, ITGB6, VPS8, TTC7B,
SGCD, HHATL, ITGA7, MEF2C, CDKN1C, RNF123, GSTZ1, LGR5, PSMC5, HEXIM2, RRAGD, INF2, MBD1, MTMR10, PYGM, LRRC32, FCSK, POFUT2, ADHFE1, MICAL2, MYH11, PEX5, B4GALT7, FBLN2, CENPV,
TBC1D8, OSBPL1A, IGDCC4, MYO18B, THRA, LMNA, HLTF, PIGC, TIMM13, ITGAE, HMG20A, TMEM150A, SLC22A5, PHF1, MAZ, MALT1, SEPHS2, MAP4, ZFYVE19, CHTOP, SMG6, IP6K3, SLC5A6, TARS3, LARP6,
ANKRD37, LRIG3, MAMDC4, DCN, PTGES2, PPM1G, ZFC3H1, FBXO22, VAMP8, LRP1, POLR3H, EMILIN1, GREB1L, ZMYND11, ATRAID, SLC3A2, DUSP3, SLC25A12, TIMMDC1, SSNA1, ATXN7L2, PDE4A, FXYD1, ARHGEF10L, YPEL5,
MLIP, MYL1, COL1A2, BCCIP, EIF4G1, POLL, BCAP29, P4HB, ZBTB16, TSC2, LRCH4, TXNIP, WRNIP1, DDX46, CHRNA1, RAB5IF, PHF14, SESN1, HIRIP3, ATP6V0A1, RBM14-RBM4, CLTC, IL17RC, ZNF276, TARBP1,
ECH1, MYOM1, TLE5, KALRN, SMPDL3A, ARID5B, DTNA, PPP1R7, RASIP1, SETX, MAP4K4, FHOD3, ITIH3, FANCL, IVNS1ABP, OBSL1, SLC26A6, DIAPH2, CDKN2C, GPD1L, LENG8, KAT6B, KCNT1, C1R, INO80E,
KHDRBS1, ITPA, RPGR, SREK1, QTRT1, NPRL2, TSPAN15, CAMSAP1, FOXRED1, CPNE2, ENPP2, PPT2, EPB41L2, XBP1, CXCL12, POLR1D, ADAMTSL4, TTC23, SDF4, NFIC, COPZ1, FAM174A, KDM3B, SRF, OLFM1,
DROSHA, PRRC2B, HIPK3, SRSF1, EGFL7, PCNT, TTC17, CLPB, SLC25A25, ENTREP1, PTPN3, CAMK2G, SMTN, CALM1, UNC45B, ANKRD9, PSMD6, ADD1, PLXNA2, SPACDR, TNIK, UBE2G1, COL6A3, EMG1, COASY,
PIDD1, AURKAIP1, RELCH, ERF, WDR25, ANAPC7, CST3, WSCD1, MTOR, GBA2, ABCA5, EGF, LGALSL, SLC29A1, ARHGAP12, ZXDC, MIEF1, SYNE2, ABI3BP, SAP18, MYOM2, ZMYM2, CMC2, GTF2A2, AEBP1,
DMAP1, HYAL2, SRSF7, CZIB, CDK16, TSC22D2, GPRC5B, ARMC8, ZBTB38, NFIX, TBCD, APMAP, ALDOA, PSMD11, CD2BP2, FUBP3, TPCN2, UBQLN1, AGAP3, ATP2A1, RNF146, CTSF, HOOK2, PPIG, PRKACA,
EHBP1L1, MBP, MGAT1, SNX8, ITGA5, MSL1, WNT4, KIF22, ARHGAP17, PRRG1, GPD1, NOSTRIN, TGM2, ARL1, FBXO32, DOK7, ECM1, ECHDC2, PARD3, DMD, MTSS2, LDHD, ZNF768, EIF6, AKAP8L,
NCK2, PER1, TCEA2, FAM13A, ASXL2, FARP2, MYL3, MARCHF7, TM2D3, GNL1, CARNS1, RTN4, MYL6, ADAMTS9, CPNE1, MAP3K8, SLC52A1, BMERB1, ATP5MC1, MYLK2, KRIT1, ARGLU1, EIF4E2, TBCE, AKT1S1,
MXRA8, CYREN, ITPR1, ST7, ABCC5, YJEFN3, GPATCH4, YJU2B, DDX17, RNF167, PHPT1, NUP98, PPM1A, MZF1, TMCC2, SPIDR, KLF3, N4BP1, CARM1, DCXR, THBS4, CUX1, PRDM2, XPO4, PLCL1,
SMARCD3, RCOR3, CDC42EP3, PSMA3, EFCAB7, DLAT, RILP, EPS15, CIRBP, CALCOCO1, MECP2, CDS2, ABCA7, ARID5A, DNAJB2, FRMD3, ORMDL1, TMED5, PPM1L, EMC6, RASSF4, MFGE8, SMARCA2, GSK3B, ANKRD46,
RIPOR2, MTCH2, B4GALT2, TIAM2

Study: PMC5668942
